Disease: Charcot-Marie-Tooth disease intermediate type
Species: Xenopus tropicalis
Database: Alliance of Genome Resources disease annotations
Description: A Charcot-Marie-Tooth disease characterized by motor conduction velocities above and below 38 m/s.
Identifier: DOID:0050543
Synonyms: Charcot-Marie-Tooth, intermediate
Parent terms: is a Charcot-Marie-Tooth disease
Child terms with annotated genes: Charcot-Marie-Tooth disease dominant intermediate G (1); Charcot-Marie-Tooth disease dominant intermediate B (3); Charcot-Marie-Tooth disease recessive intermediate C (1); Charcot-Marie-Tooth disease dominant intermediate C (1); Charcot-Marie-Tooth disease dominant intermediate D (1); Charcot-Marie-Tooth disease recessive intermediate A (1); Charcot-Marie-Tooth disease dominant intermediate A (1); Charcot-Marie-Tooth disease recessive intermediate D (2); Charcot-Marie-Tooth disease recessive intermediate B (1); Charcot-Marie-Tooth disease dominant intermediate E (4); Charcot-Marie-Tooth disease dominant intermediate F (1)
Evidence codes: IEA electronic annotation

Associated genes (1):
- cfap276 (cilia and flagella associated protein 276): implicated via orthology, IEA based on Cfap276 (Mmu)

Further genes annotated to more specific terms (17):
- inf2 (inverted formin, FH2 and WH2 domain containing)
- dnm2 (dynamin 2)
- kars1 (lysyl-tRNA synthetase 1)
- nefl (neurofilament light chain)
- LOC100489883 (FH2 domain-containing protein 1)
- mpz (myelin protein zero)
- fhdc1 (FH2 domain containing 1)
- gbf1 (golgi brefeldin A resistant guanine nucleotide exchange factor 1)
- LOC100496216 (FH2 domain-containing protein 1)
- gnb4 (guanine nucleotide binding protein (G protein), beta polypeptide 4)
- cox6a1 (cytochrome c oxidase subunit 6A1)
- dnm1l (dynamin 1-like)
- yars1 (tyrosyl-tRNA synthetase 1)
- cox6a2 (cytochrome c oxidase subunit VIa polypeptide 2)
- mx1 (MX dynamin-like GTPase 1)
- gdap1 (ganglioside induced differentiation associated protein 1)
- plekhg5 (pleckstrin homology and RhoGEF domain containing G5)
